# Retinal Dysplasia

Organism: Homo sapiens
Source: Enrichr library GeDiPNet 2023
Set type: genes associated with a disease
Resource: http://gedipnet.bicnirrh.res.in/

Genes (26):
FOXE3, NDUFB11, COL4A1, PRSS23, LARGE1, DAG1, KIF11, B4GAT1, FLNB, POMT1, COX7B, PDE6D, SLBP, POMT2, FKTN, COL2A1, CRPPA, NDP, HCCS, POMGNT1, POMK, B3GALNT2, FZD4, RXYLT1, FKRP,
POMGNT2
